# PMC6021240-oncotarget-09-27605-s009.xlsx-Sheet1-RIOK3 RIOK3

Organism: Homo sapiens
Source: Enrichr library Rummagene kinases
Set type: gene sets mined from supplementary tables of open-access papers
Resource: https://rummagene.com/

Genes (33):
POU2F1, RAD50, CUL4A, TPRKB, MIF, BTG1, TIMM10, NME1, NCKAP1, SQSTM1, NCBP2L, PDCD4, GAD2, P2RX6, AQP9, MAPK12, PRKCB, NUP205, DCTN4, MYL2, DNAJB4, DOCK4, PRELID3B, BHLHE40, PRKCA,
STAT2, PRKACB, ABCA4, NRXN2, DCN, ADRM1, VEZF1, NCBP2

Study: PMC6021240
